Set: protein localization to cell periphery (GO:1990778)
Species: Caenorhabditis elegans
Database: WormEnrichr library Coexpression Predicted GO Biological Process 2018
Set type: genes predicted for the term from their co-expression with genes already linked to it

Genes (200):
kcc-2, pag-3, zag-1, Y56A3A.2, lin-36, gpb-1, unc-10, uso-1, vps-15, unc-34, copb-2, cst-2, cand-1, ints-1, set-16, nkb-1, daf-2, marc-6, tftc-1, mapk-15, cmtr-1, efl-2, sel-2, col-99, vps-13D,
zyg-9, lgc-39, cfi-1, gbb-1, egl-8, taf-6.2, ark-1, acly-1, tbc-17, zoo-1, mca-3, let-711, nhl-2, pcf-11, unc-18, dyn-1, hecd-1, B0198.3, fmi-1, apc-17, tub-2, R06F6.8, tbc-13, pezo-1, ama-1,
plx-2, Y54E2A.4, K11H12.9, egl-4, Y59C2A.2, zyg-8, nep-2, spc-1, unc-11, egl-10, ttc-7, sec-16A.1, osm-1, gcn-1, src-1, dgk-1, phkb-1, plc-1, olrn-1, sma-9, qui-1, par-4, hpo-11, vps-11, K02F3.2,
xpd-1, rin-1, lad-2, unc-63, tol-1, lin-7, snf-6, itsn-1, bug-1, cdh-3, lrk-1, mgl-2, slo-1, aex-3, madd-2, lin-59, syd-1, tln-1, unc-73, unc-44, wve-1, unc-79, dhhc-8, sfa-1, gap-1,
tax-6, eel-1, nsf-1, vps-50, unc-26, cbp-1, xrn-1, exc-7, cogc-1, mrp-6, vab-10, magi-1, fzr-1, sax-7, che-3, phka-1, snrp-200, trp-2, pifk-1A, rimb-1, shn-1, unc-2, egl-2, chc-1, unc-51,
agef-1, let-765, lpd-3, ebp-1, twk-39, rbc-1, lin-17, rde-12, egl-19, rpm-1, jnk-1, ssl-1, camt-1, tsg-101, unc-116, rle-1, apa-2, pmr-1, unc-70, pde-1, tbc-14, zfp-1, sam-10, epg-5, trr-1,
gap-3, marc-5, epg-3, unc-53, unc-13, sqv-6, ida-1, jac-1, cnt-1, psme-4, gbf-1, gpa-7, vab-1, pigw-1, plx-1, syg-1, nxf-1, hda-4, unc-16, daf-5, lem-2, top-3B, gck-4, par-1, dkf-2,
ptp-3, unc-14, rbf-1, ego-2, eat-6, unc-104, lin-14, pad-1, rabx-5, spl-3, unc-9, unc-33, zfh-2, hgap-2, mrck-1, ten-1, sax-2, pde-6, dep-1, unc-40, aat-3, nprt-1, grk-2, trk-1, daf-8
